# congenital bile acid synthesis defect

Organism: Homo sapiens
Source: Rat Genome Database disease ontology annotations
Evidence codes: IAGP association of genotype and phenotype

A steroid inherited metabolic disorder characterized by abnormal conversion of cholesterol into bile acids which occurs predominantly in the liver.

Genes annotated directly (1):
- AKR1D1 (aldo-keto reductase family 1 member D1): IAGP from ClinVar PMID:15030995

Further genes annotated to more specific terms (5):
ACOX2 CYP7B1 AMACR ABCD3 HSD3B7

Identifier: DOID:0050674
Synonyms: CBA; cholestasis with delta(4)-3-oxosteroid-5-beta-reductase deficiency
Parent terms: is a physical disorder; is a cholestasis; is a steroid inherited metabolic disorder
Child terms with annotated genes: congenital bile acid synthesis defect 5 (1); congenital bile acid synthesis defect 6 (1); congenital bile acid synthesis defect 4 (1); congenital bile acid synthesis defect 2 (1); congenital bile acid synthesis defect 3 (1); congenital bile acid synthesis defect 1 (1)
